Hmgb1
Mus musculus, miEAA, miRTarBase mature

microRNAs (6):
mmu-miR-142a-3p, mmu-miR-212-3p, mmu-miR-216a-5p, mmu-miR-216b-5p, mmu-miR-290a-5p, mmu-miR-292a-5p
